Disease: spinal muscular atrophy with congenital bone fractures 1
Species: Homo sapiens
Database: GenCC gene-disease validity submissions
Identifier: MONDO:0014806

Genes (1):
- TRIP4 (thyroid hormone receptor interactor 4): strong (autosomal recessive, Genomics England PanelApp); strong (autosomal recessive, Labcorp Genetics (formerly Invitae)) PMID:26924529 PMID:27008887; strong (autosomal recessive, G2P) PMID:26924529; strong (autosomal recessive, PanelApp Australia) PMID:26924529 PMID:31794073
